Cell type: Classical monocyte, Tonsil
Species: Homo sapiens
Database: CellMarker 2.0
Cell Ontology: CL:0000860
Papers: Maturing Human CD127+ CCR7+ PDL1+ Dendritic Cells Express AIRE in the Absence of Tissue Restricted Antigens. Frontiers in immunology 2019 (PMID 30692988) | Single-Cell Analysis of Human Mononuclear Phagocytes Reveals Subset-Defining Markers and Identifies Circulating Inflammatory Dendritic Cells. Immunity 2019 (PMID 31474513)
Tissue: Tonsil
Condition: normal

Marker genes (6):
- C5AR1 (complement C5a receptor 1): reported as CD88; experiment (PMID 31474513)
- CD14 (CD14 molecule): experiment (PMID 30692988)
- FCGR3A (Fc gamma receptor IIIa): reported as CD16; experiment (PMID 30692988)
- CD68 (CD68 molecule): experiment (PMID 30692988)
- ITGAM (integrin subunit alpha M): experiment (PMID 30692988)
- FCAR (Fc alpha receptor): reported as CD89; experiment (PMID 31474513)
